Organism: Homo sapiens
Source: Gene Ontology annotations
Aspect: biological process
Evidence codes: IBA biological aspect of ancestor; IDA direct assay; IEA electronic annotation; IMP mutant phenotype

Genes annotated directly (6):
- IL12A (interleukin 12A): involved in, IDA PMID:7903063
- NECTIN2 (nectin cell adhesion molecule 2): involved in, IMP PMID:12913096; IEA
- CRTAM (cytotoxic and regulatory T cell molecule): involved in, IDA PMID:15811952; IBA; IEA
- PVR (PVR cell adhesion molecule): involved in, IMP PMID:12913096; IEA
- IL12B (interleukin 12B): involved in, IDA PMID:7903063
- CD226 (CD226 molecule): involved in, IMP PMID:12913096

GO term: positive regulation of natural killer cell mediated cytotoxicity directed against tumor cell target
Any process that activates or increases the frequency, rate, or extent of natural killer cell mediated cytotoxicity directed against tumor cell target.
Identifier: GO:0002860
Synonyms: up regulation of natural killer cell mediated cytotoxicity directed against tumor cell target; up-regulation of natural killer cell mediated cytotoxicity directed against tumor cell target; upregulation of natural killer cell mediated cytotoxicity directed against tumor cell target
Parent terms: is a positive regulation of natural killer cell mediated immune response to tumor cell; is a regulation of natural killer cell mediated cytotoxicity directed against tumor cell target; is a positive regulation of natural killer cell mediated cytotoxicity
Regulates: positively regulates natural killer cell mediated cytotoxicity directed against tumor cell target
